Organism: Homo sapiens
Source: Harmonizome dataset GeneRIF Biological Term Annotations
Set type: biological term
Association: gene-biological term associations from literature-supported statements describing functions of genes
Measurement: association by literature curation

Genes (15):
- ALB (albumin)
- CD82 (CD82 molecule)
- CENPA (centromere protein A)
- COMT (catechol-O-methyltransferase)
- F8 (coagulation factor VIII)
- KCNH2 (potassium voltage-gated channel subfamily H member 2)
- KDM1A (lysine demethylase 1A)
- MMP9 (matrix metallopeptidase 9)
- OPRD1 (opioid receptor delta 1)
- PAX6 (paired box 6)
- PMEL (premelanosome protein)
- TLN1 (talin 1)
- TNS2 (tensin 2)
- VIM (vimentin)
- VWF (von Willebrand factor)

Gene set: packed
